Organism: Caenorhabditis elegans
Source: WormEnrichr library Coexpression Predicted GO Molecular Function 2018
Set type: genes predicted for the term from their co-expression with genes already linked to it

Genes (121):
- polh-1 (DNA polymerase eta)
- puf-3 (PUM-HD domain-containing protein)
- hop-1 (Presenilin hop-1)
- parg-1 (Poly(ADP-ribose) glycohydrolase 1;poly(ADP-ribose) glycohydrolase)
- wago-1 (Argonaute protein wago-1)
- wee-1.3 (Membrane-associated tyrosine- and threonine-specific cdc2-inhibitory kinase wee-1.3)
- npp-9 (Nuclear Pore complex Protein)
- mut-7 (Exonuclease mut-7)
- egg-4 (Inactive protein-tyrosine phosphatase egg-4)
- him-6 (RecQ-like DNA helicase blm-1)
- Y57A10A.31 (RING-type domain-containing protein)
- npp-10 (Nuclear pore complex protein Nup98)
- hira-1 (Protein HIRA;Protein HIRA-like C-terminal domain-containing protein)
- rcor-1 (REST corepressor rcor-1)
- pash-1 (DRBM domain-containing protein)
- ipla-3 (Phospholipase A(2);phospholipase A2)
- rad-51 (DNA repair protein RAD51 homolog)
- atl-1 (Serine/threonine-protein kinase ATR;non-specific serine/threonine protein kinase)
- rme-2 (EGF-like domain-containing protein)
- samp-1 (Transmembrane protein 201 homolog)
- klp-19 (Kinesin-like protein klp-19)
- rtel-1 (Regulator of telomere elongation helicase 1 homolog)
- xpf-1 (DNA repair endonuclease XPF)
- sep-1 (Separin homolog sep-1)
- orc-1 (Origin recognition complex subunit 1)
- glp-1 (glp-1/Notch intracellular domain)
- lex-1 (Tat-binding homolog 7)
- plk-1 (Serine/threonine-protein kinase plk-1)
- Y48B6A.10 (Protein kinase domain-containing protein)
- zipt-7.1 (Zinc transporter zipt-7.1)
- him-1 (Structural maintenance of chromosomes protein 1)
- tim-1 (Protein timeless homolog)
- klp-18 (Kinesin motor domain-containing protein)
- inx-22 (Innexin)
- tbc-2 (PH domain-containing protein)
- puf-8 (PUM-HD domain-containing protein)
- C17G10.1 (uS12 prolyl 3-hydroxylase)
- scc-1 (Sister chromatid cohesion protein 1)
- cye-1 (G1/S-specific cyclin-E)
- sin-3 (Paired amphipathic helix protein sin-3)
- drp-1 (Dynamin-1-like protein drp-1)
- cku-70 (Ku domain-containing protein)
- dna-2 (DNA replication ATP-dependent helicase/nuclease DNA2)
- nmy-2 (Myosin-11)
- C27D9.1 (F-box domain-containing protein)
- prde-1 (piRNA biogenesis factor prde-1)
- aptf-3 (Transcription factor AP-2 C-terminal domain-containing protein)
- nfx-1 (Transcriptional repressor NF-X1 homolog)
- hpr-17 (uncharacterized protein)
- pgap-1 (GPI inositol-deacylase)
- parp-1 (Poly)
- him-3 (HORMA domain-containing protein)
- met-2 (Histone-lysine N-methyltransferase met-2)
- msh-2 (DNA mismatch repair proteins mutS family domain-containing protein)
- cep-1 (Transcription factor cep-1)
- sdha-2 (Succinate dehydrogenase)
- fcd-2 (FANCD2)
- kca-1 (Kinesin Cargo Adaptor)
- drh-3 (Helicase ATP-binding domain-containing protein)
- ced-3 (Cell death protein 3 subunit p17)
- rga-3 (Rho-GAP domain-containing protein)
- ego-1 (RNA-directed RNA polymerase)
- tdpt-1 (5'-tyrosyl-DNA phosphodiesterase)
- rpn-2 (26S proteasome non-ATPase regulatory subunit 1)
- msh-6 (DNA mismatch repair protein)
- polq-1 (DNA polymerase theta)
- F52C6.3 (Ubiquitin-like domain-containing protein)
- mes-4 (Histone-lysine N-methyltransferase mes-4)
- cpb-3 (Cytoplasmic polyadenylation element-binding protein 3)
- exo-1 (Exonuclease 1)
- aap-1 (SH2 domain-containing protein)
- pold-1 (DNA polymerase delta catalytic subunit)
- ima-2 (Importin subunit alpha-2)
- xpb-1 (General transcription and DNA repair factor IIH helicase/translocase subunit XPB)
- mcm-10 (Protein MCM10 homolog)
- icp-1 (Inner centromere protein ARK-binding domain-containing protein)
- ari-1.4 (Ariadne domain-containing protein;RBR-type E3 ubiquitin transferase)
- dog-1 (Helicase ATP-binding domain-containing protein)
- gly-14 (Alpha-1,3-mannosyl-glycoprotein 2-beta-N-acetylglucosaminyltransferase)
- F55A11.4 (EF-hand domain-containing protein)
- ythc-2 (putative ATP-dependent RNA helicase spindle-E)
- smgl-2 (ATP-dependent RNA helicase DHX34)
- rad-50 (DNA repair protein rad-50;Zinc-hook domain-containing protein)
- prg-1 (Piwi-like protein 1)
- atx-3 (Ataxin-3 homolog)
- cdc-25.1 (M-phase inducer phosphatase cdc-25.1)
- ocrl-1 (Rho-GAP domain-containing protein)
- sart-3 (Spliceosome associated factor 3, U4/U6 recycling protein)
- K12D12.5 (RNase H domain-containing protein)
- tbcd-1 (Tubulin-specific chaperone D)
- mre-11 (Double-strand break repair protein mre-11)
- gld-3 (Defective in germ line development protein 3)
- ani-2 (Anillin-like protein 2)
- cas-2 (C-CAP/cofactor C-like domain-containing protein)
- such-1 (Suppressor of spindle checkpoint defect 1)
- msh-5 (MutS protein homolog 5)
- ZK973.1 (S1 motif domain-containing protein)
- exo-3 (DNA-(apurinic or apyrimidinic site) endonuclease;exodeoxyribonuclease III)
- ima-1 (Importin subunit alpha-1)
- snpc-1.2 (SNAPc (Small Nuclear RNA Activating Complex) homolog)
- F52B5.2 (Protein kinase domain-containing protein)
- ufd-3 (PUL domain-containing protein;Ubiquitin fusion degradation protein 3 homolog)
- rnp-8 (RRM domain-containing protein)
- glh-3 (ATP-dependent RNA helicase glh-3)
- clk-2 (Telomere length regulation protein clk-2)
- daf-18 (Phosphatidylinositol 3,4,5-trisphosphate 3-phosphatase and dual-specificity protein phosphatase daf-18)
- mog-7 (GCF C-terminal domain-containing protein)
- parn-1 (3'-5' exoribonuclease parn-1)
- wrn-1 (ATP-dependent helicase wrn-1)
- apc-1 (Anaphase-promoting complex subunit 1)
- chl-1 (ATP-dependent DNA helicase chl-1)
- zyg-9 (Zygote defective protein 9)
- chs-1 (Chitin synthase chs-1)
- F56D2.2 (RBR-type E3 ubiquitin transferase)
- pole-1 (DNA polymerase epsilon catalytic subunit)
- gla-3 (C3H1-type domain-containing protein)
- eri-1 (3'-5' exonuclease eri-1)
- npp-14 (Nuclear pore complex protein 14)
- rrf-3 (RNA-directed RNA polymerase)
- athp-2 (Bromodomain adjacent to zinc finger domain protein 1A)
- cec-10 (Chromo domain-containing protein)

Gene list: damaged DNA binding (GO:0003684)
